OMIM Gene-Disease Associations
Organism: Homo sapiens
Source: Harmonizome
Disease- or phenotype-causing gene mutations for heritable human diseases or phenotypes curated from biomedical publications

## cubitus valgus with mental retardation and unusual facies
Genes: CVMRF

## emery-dreifuss muscular dystrophy 6, x-linked
Genes: FHL1

## mitral valve prolapse, myxomatous 3
Genes: DZIP1

## [body mass index qtl13]
Genes: BMIQ13

## mitochondrial pyruvate carrier deficiency
Genes: MPC1

## mental retardation, autosomal recessive 41
Genes: KPTN

## diabetes mellitus, neonatal, with congenital hypothyroidism
Genes: GLIS3

## {autoimmune disease, susceptibility to, 4}
Genes: AIS4

## anauxetic dysplasia
OMIM mapping confirmed by DO. [SN]. (Human Disease Ontology, DOID_0050640)
Genes: RMRP

## polycystic liver disease
Genes: PRKCSH, SEC63

## atrial fibrillation, familial, 7
Genes: KCNA5

## myopathy, spheroid body
Genes: MYOT

## ceroid lipofuscinosis, neuronal, 1
Genes: PPT1

## mental retardation, x-linked 53
Genes: MRX53

## mental retardation, autosomal dominant 5
Genes: SYNGAP1

## megaloblastic anemia-1, norwegian type
Genes: AMN

## cutis laxa, autosomal recessive, type iia
Genes: ATP6V0A2

## ?spastic paraplegia 61, autosomal recessive
Genes: ARL6IP1

## colorectal cancer, hereditary nonpolyposis, type 6
Genes: TGFBR2

## hypocalcemia, autosomal dominant
Genes: CASR

## mental retardation, x-linked syndromic 7
Genes: MRXS7

## {pregnancy loss, recurrent, susceptibility to, 2}
Genes: F2

## mody, type iii
Genes: HNF1A

## homocystinuria, b6-responsive and nonresponsive types
Genes: CBS

## progressive external ophthalmoplegia, autosomal recessive
Genes: POLG

## metachromatic leukodystrophy
A sphingolipidosis characterized by the accumulation of sulfatides in cells, especially the myelin producing cells of the nervous system. (Human Disease Ontology, DOID_10581)
Genes: ARSA

## ?giant axonal neuropathy 2, autosomal dominant
Genes: DCAF8

## pituitary hormone deficiency, combined, 6
Genes: OTX2

## [bone mineral density qtl 3]
Genes: BMND3

## {osteoporosis, susceptibility to}
Genes: PDLIM4

